Organism: Homo sapiens
Source: ChIP-Atlas target genes
Method: ChIP-seq peaks within 1 kb of the transcription start site, averaged over public experiments; at most 1,000 genes are listed

Genes ranked by mean peak score (1000):
NPAS4, PRRC1, MAPRE2, XKR7, NUDT7, BHLHE40, PTK6, IQSEC3, TRIM25, BRICD5, HYOU1, SEC23B, ACSL6, CELSR3, MTRNR2L2, R3HCC1L, PFDN5, PHF21A, HPCAL1, BUB1B, HTR5A, ATG4D, CASC3, GLRA1, EPHA10,
SCAND3, RAB37, NAA20, OSTF1, NMRK1, RCAN2, HSPD1, CEP135, MTRNR2L8, TEX19, NR6A1, L1CAM, POLR2J3, IL33, MAPK8IP2, PUS7L, IRAK4, SLC38A12, NAT9, CPLX2, LYZL2, NKG7, STAT6, ZSCAN16, CYP4F11,
RANBP3, WASF2, SPATA6L, PLPP6, CNTN5, POLR1D, LNX2, PPP1R3C, NEXN, LOC389831, CFAP418, SOD1, STX16, UMPS, GPR137, MARCHF5, CPEB3, OSBP2, SIAH1, ING3, HILPDA, RHBDD1, IRS1, CFLAR, BSDC1,
ABCC6, PBXIP1, EIF4EBP2, SNAP25, SST, VGLL4, ZNF829, ZNF568, TTC1, PLEKHM3, GDF5, CEP250, NUDT14, RASD2, TACO1, ZNF566, MRPL44, GBA1, PSMD1, HPCA, TMEM242, PAFAH1B1, ZNF790, ZNF260, MED23,
H2BC12, H2AC12, STMN3, CDK5RAP1, YJU2, PLA2G7, SPINT2, BARHL1, ASAH2, FRA10AC1, PCNA, ZNF773, FAM227B, DTWD1, MTF2, HNMT, ZNF233, SPDYE14, SPDYE10, TMEM229B, SPACA6, HOXB13, INTS12, GSTCD, OBSL1,
INHA, PSMF1, MFF, TM9SF2, PAXBP1, ZBTB45, TATDN3, NSL1, ODC1, HECTD1, GTF3C3, NFE2L2, LGALS3BP, RTKN, PGAP2, HEMK2, ZNF138, SF3B5, PTPN4, CEP192, SMAP2, SACM1L, ZNF527, CLN3, MBL2,
CYB5R4, ECE1, NPPB, ENOSF1, DTD2, RBM45, CHGB, CATSPERG, NME1-NME2, NME1, COL6A1, SLC39A3, PEX3, KANSL3, ADAT2, MDGA1, SLC25A21, SLC35A3, SORT1, TMEM101, CDIP1, GMPPA, NUF2, DDX1, SNRPB2,
RBBP9, NRL, CHRM4, RABGAP1L, KPNB1, KDM3A, CPPED1, CHMP2B, PTPRU, AATF, KPNA5, POLR3E, WDR36, GALK2, IPO4, DCP1A, SRSF1, ZNF846, HNRNPD, COPS7B, SPRING1, RNFT2, USPL1, HMGB1, FUS,
TAB1, ADGRG1, DNAJC22, CIMIP6, COPS2, ZNF383, ZNF529, WTAP, SOD2, DHRS4, ARFGEF2, TLR3, NEURL2, CTSA, BCL2L2-PABPN1, BCL2L2, AKR1B1, TXLNB, SCP2, H4C12, SAYSD1, UNC80, MTHFD2L, EXD1, CHP1,
SLC13A3, STX18, ZNF451, DCAF11, MOB4, GDAP1L1, DRG2, ZNF606, SVOP, FAM234A, ZFP30, RCC1, ZNF501, SOX8, LMF1, SLC7A6OS, PRMT7, JAML, SCFD1, FEM1C, RAB7B, IMMT, GINS3, SPATC1L, SRP54,
PSMD14, PPP4R3B, CRNKL1, CFAP61, ZCCHC24, ZC3H6, TIGD1, EIF4E2, RPS7, H4C15, H4C14, ZNF391, DHRS4L2, CDC16, ANKRD36, TMEM248, RMND5A, MOB2, CCNC, ADAR, ZSCAN25, ZNF843, KRR1, SACK1A, ERCC5,
HEATR5A, ZFYVE27, MRPS31, HEXA, SSBP1, KCNAB2, DCAF10, ITPRID2, DHDDS, DNAJA3, AP3S2, PPP2R2A, SPATA7, ZC3H15, SEC23A, DPY19L4, ARL6IP1, LRP10, TOX3, ZNF827, ZNF23, UQCC1, C14orf119, ACIN1, PYROXD2,
RBM28, HGD, TBC1D19, RAB30, OPA1, CMTR2, G2E3, COG3, ZNF780A, JAKMIP1, GINS1, DLGAP3, AARS2, ZNF286A, ESYT3, GIMAP2, SLC12A5, PSME1, MRS2, UTP11, NRSN1, TRMT61B, NDUFS3, LRFN3, KBTBD4,
ABT1, SCAMP5, PIGF, MRM3, GLOD4, CRIPT, LRRC59, HDAC11, GTF2H2C, GTF2H2, FAT4, EXD2, ALDH7A1, TCTN3, SCAND1, JPT1, EIF4A3, ZMPSTE24, TRIP4, PDCD6IP, TINF2, SLC19A3, OLFML2B, MTRFR, ZNF382,
SCG3, RSRP1, GTF2H2C_2, COPS8, ARSA, ZNF358, RFC1, RANBP2, TCFL5, SPSB1, RSPH3, PMS2, IKZF3, AIMP2, RPP21, RALGAPB, FITM2, TRIB1, SCN1B, RAB5IF, SPG11, MRPL58, FANCL, EIF2S2, ZCCHC3,
TRDMT1, TDP2, STAT3, SNF8, PFDN4, NOL6, LTV1, ACOT13, TMEM230, PRRT4, PHF8, IL17B, EAPP, DPY30, TMEM170A, C5orf15, AAR2, UBE2D3, SRFBP1, MFSD1, DMAP1, CCN1, ZYG11B, ZNF721, PIGG,
LRRIQ3, IARS1, FPGT-TNNI3K, FPGT, CLP1, ASNSD1, ASDURF, SNX5, SLCO4C1, MGME1, EEF2K, USP40, MMADHC, CZIB, GCFC2, ANP32E, CNPY3, CIC, ZNG1B, BRMS1L, SCN2A, RSPH4A, ALKBH3, TPM3, RPS27L,
PSMG1, HDDC2, H2BC17, H2AC17, WASHC2C, URI1, TSFM, THOC3, PSMD7, PPP4C, METTL18, FIRRM, NBPF1, ERI1, ERAP1, ZNG1A, AOC3, ZNF337, UNC13B, TMEM14A, STX6, RBKS, RABGGTA, NRSN2, BAIAP2,
BABAM2, ZNF582, HBS1L, DSCC1, CUTC, COX15, BRK1, TRIM14, TMEM44, SLC45A4, ARSH, THNSL1, ZNF71, SLC24A1, NDUFA5, INTS14, CEP78, SEC11A, ARL5A, ZBTB9, TTI2, SLC33A1, RRN3, RPS15, MAT2A,
KDM8, CCDC107, WDR35, RAD52, CEP120, TRIM74, LOC112694756, IL7, HIBCH, H3C2, DDX19B, COMMD9, ARL14EP, ZNF248, TRIM44, SLC35F5, RPL15, PKP4, NOL11, NKIRAS1, NDUFAF5, MVK, GOPC, ESF1, NOL10,
C12orf57, ACO1, TSSK6, RPS4X, RPL27, PELI1, NDUFA13, FANCD2, TMEM41A, NME6, MIA2, HNRNPA1L2, HES6, GOT2, FAN1, USP19, TM9SF1, TM2D1, NUS1, NANP, MITD1, EIF4G2, C1GALT1C1L, ZNF571, ZNF540,
WFDC3, RAB5B, NDUFC2-KCTD14, NDUFC2, DNTTIP1, C19orf53, BTN2A2, API5, WSCD1, UBOX5, TSGA10, RABL2A, PLEKHA4, NSA2, MXD1, LCK, GFM2, FASTKD5, C2orf15, ACTN2, TRMO, THUMPD1, MNAT1, MDM4, KAT5,
ERCC3, EDEM2, CRH, CNTROB, CCNL1, ZNF565, ZNF146, ZC3H11A, TASP1, ROMO1, NFS1, BRCA1, ANK1, TMEM181, SDHAF3, RPL31, RBM7, PPIP5K2, NHLRC1, MYSM1, MCOLN1, HM13, GPN1, GIN1, COCH,
CCDC121, C11orf71, SLC35E2A, LONP1, CATSPERD, ZNF56P, MRPL39, LEMD3, HARS2, HARS1, EIF4EBP1, EHF, CTNNB1, COMMD1, CEP83, CCT4, ZNF76, TAMM41, NGEF, MRPL21, LYPD5, IGHMBP2, CYB5B, IFT38, CCNDBP1,
TBC1D1, SDCBP, PAFAH2, P4HA1, ORC2, LNPEP, KIAA1958, FGFBP3, HSDL2-AS1, C17orf75, BMS1, XKR4, VPS35L, TBC1D15, SF3A3, NDUFA12, MDP1, CPNE4, CNTRL, CENPC, C5, BASP1, ZNF573, IFT70B, TMEM14B,
RMND1, MRPL16, H1-2, EXOSC6, CCNT1, DCPH1, ZNHIT6, TUBGCP3, TMEM169, SPRYD7, PTP4A2, PECR, NABP1, MRPL38, GCA, FBXO31, EXO5, CTTN, TTC6, TRIP11, SGF29, SDR39U1, SAFB2, SAFB, PAFAH1B2,
MRPS7, MIS18BP1, GTF2B, GSTA4, GGA3, FOXA1, EBAG9, DLGAP4, DDAH1, DCPS, COPB1, ALG1, SNRPB, RPS3A, NAGK, MKS1, CEP295, AHI1, TOMM5, TMA16, SUMO1, NUDT4, NDUFA8, MORN5, METTL8,
DCAF17, ZNF345, ZNF165, YTHDC2, TRMT6, RBM18, MRRF, MEMO1, MCM8, LTA4H, KCTD3, IMMP1L, HSPE1-MOB4, HSPE1, ELP4, CTNNBL1, COMMD2, APOL1, ACYP2, ZCCHC7, TIPARP, RALGAPA1, HMGN3, DUS2, DDX28,
COQ8B, ZNF638, TRAPPC6B, TOB1, RIOK1, RAD50, MEIS1, H4C11, GEMIN5, EIF2B3, DNAJC3, CAGE1, AGBL3, ZSCAN30, TRIM31, TEX10, SMG1, RTEL1, RPS15A, MFAP3, FLII, FAM114A2, DYNLRB2, CCDC91, ABCA5,
ZNF292, UGGT1, SRSF6, SREK1IP1, RNF146, EBF1, DNMT3A, CWC27, CKLF-CMTM1, CKLF, RIMOC1, C16orf46, APMAP, AMZ2, VPS72, UTP15, TRAF6, TEFM, SUPT7L, SLC4A1AP, RAG1, NID1, NDUFS7, IBA57, FAM133B,
DPP9, DNAH14, CTR9, ANKRD36B, ANKRA2, SMG7, PMVK, PGRMC1, NUP107, NOL7, ITGB3BP, IL1RAP, FAAH, EFCAB7, BLOC1S5, AASS, RIF1, RAD54B, POLR1F, NET1, MRPL45, MPHOSPH10, MCEE, GNAI3, GFM1,
ERCC1, ZSCAN12, TTC17, SMIM13, RPL5, PRKAR1A, PNPT1, DARS1, CREBZF, COQ10B, ZNF624, ZFP1, TMEM263, TIMM21, RTN4, RPAP2, POLR3B, PBK, NAGA, GLMN, FUCA2, FBXO15, EEIG1, ERCC6L2, DSC2,
BZW2, ASGR2, ANKMY2, ADAM22, VTA1, UCP2, TVP23B, TMX1, SMIM26, SLC25A13, RBM42, NMBR, NCOA3, MPHOSPH8, LIN7A, KLHL27, F7, EPM2A, ECI1, UFL1, SRPRB, SEPTIN2, RNF43, REL, PRORP,
PPP2R3C, POLE4, MTMR6, KAT6A, HDLBP, DRC8, DUSP11, ZNG1F, ZNG1E, ZNG1C, ASXL3, AP3S1, YWHAQ, TOMM20, RABL2B, PSMD12, PPP1R3D, PPIL4, PHF3, NHSL1, NFKBIA, H3C3, GMCL1, FTCDNL1, FAM217B,
EFTUD2, DNAAF19, CBLL1, ZSCAN9, WDR55, UTP6, TMEM14C, SEC62, SEC22B, SCAF11, PYGB, NMT1, LONP2, HINT3, ESPNL, DCAKD, ANO6, ABCC11, ZNF420, SKIC3, SLC51B, RPL10A, FAM110A, ESCO1, CWC25,
CBX1, ARSK, USP15, SPAG16, PSMD6, PRKACB, POLR1H, POLR1B, PHLDB3, PARL, METTL5, KHDRBS1, TSLIG3A, DNAJC25-GNG10, DNAJC25, CREBL2, ATP5MC2, ASCC3, ALG13, XPNPEP3, UBE2Q1, TPX2, ST13, PSME3, PLS1,
PHF20, NUDT15, MRPL27, METTL3, IST1, GRIN2A, EME1, CDK12, CCDC59, BAG6, B4GALT3, ATG16L1, ATF2, ZW10, ZNF589, ZNF549, ZC3H7A, TMBIM4, SARDH, MTIF2, IFNAR1, CYCS, AGGF1, ZKSCAN8, VPS52,
TTC32, STK4, RPS18, RND1, PCSK1N, MRPL3, MBD4, IMPDH2, IFT122, HSD17B11, CFAP69, ZNF530, SRSF5, SPEF2, SAXO1, RRAGA, RNF8, REXO2, MRPS23, DGLUCY, UQCC6, BIRC2, ZNF461, ZNF425, ZNF398,
YBEY, YAE1, UCHL5, TCF12, SRSF7, RO60, POLR3G, OGFOD1, NUDT21, NLRC4, NIPSNAP1, MORN2, MCM3AP, MBLAC2, JAG1, GPN3, FAM216A, DHX57, CDC42, ATIC, ARL6, ACHE, SDHAF4, POMP, PANK2,
MRPS33, FAM8A1, TIMCC, DNAJC10, ATP5F1E, AASDH, VPS13B, DYNLT2, SPTLC1, RGPD8, RGPD6, RGPD5, NRG1, MTERF1, MARS2, GOSR2, ERMARD, DNAJC9, COA7, CISD2, ABI2, AAAS, ZFP37, TCIRG1, RAB18

Factor: RBAK (RB associated KRAB zinc finger)
